trans-1,2-dihydrobenzene-1,2-diol dehydrogenase activity
Xenopus laevis, Gene Ontology annotations

Catalysis of the reaction: NADP+ + trans-1,2-dihydrobenzene-1,2-diol = NADPH + catechol.

Identifier: GO:0047115
Parent terms: is a oxidoreductase activity, acting on the CH-CH group of donors, NAD or NADP as acceptor
Aspect: molecular function
Evidence codes: IEA electronic annotation

Genes annotated directly (1):
- dhdl.L (trans-1,2-dihydrobenzene-1,2-diol dehydrogenase like L homeolog): enables, IEA
